Transcription factor: ZNF467 (zinc finger protein 467) (part 1 of 3)
Species: Homo sapiens
Database: TFLink, small- and large-scale evidence

Targets (7499):
A2M, A2ML1, AAAS, AAGAB, AAK1, AAMDC, AAMP, AARSD1, AASDHPPT, AASS, ABCA4, ABCB10, ABCB6, ABCB9, ABCC10, ABCC3, ABCD1, ABCD3, ABCF2, ABCG2, ABCG4, ABHD11, ABHD12, ABHD15, ABHD17A,
ABHD17B, ABHD17C, ABHD2, ABI1, ABI2, ABL1, ABL2, ABR, ABRACL, ABRAXAS1, ABT1, ABTB2, ACAA2, ACACA, ACAD10, ACADM, ACADSB, ACADVL, ACAP2, ACAP3, ACAT2, ACBD3, ACBD5, ACBD6, ACCS,
ACE, ACER2, ACHE, ACIN1, ACLY, ACOT11, ACOT7, ACOX1, ACOXL, ACP1, ACP2, ACSF2, ACSF3, ACSL3, ACSS2, ACSS3, ACTB, ACTG1, ACTL6A, ACTMAP, ACTN1, ACTN2, ACTR1A, ACTR1B, ACTR3,
ACTR6, ACVR1, ACVR1B, ACVR2B, ACY1, ACYP1, ACYP2, ADA, ADA2, ADAM10, ADAM11, ADAM15, ADAM17, ADAM19, ADAM22, ADAM8, ADAMTS1, ADAMTS10, ADAMTS15, ADAMTS20, ADAMTS3, ADAMTS4, ADAMTS5, ADAMTS6, ADAMTS7,
ADAMTS9, ADAMTSL4, ADAMTSL5, ADAP1, ADAP2, ADAR, ADARB2, ADAT3, ADCK2, ADCK5, ADCY3, ADCY5, ADCY6, ADCY7, ADCY9, ADD1, ADD2, ADD3, ADGRA2, ADGRA3, ADGRB1, ADGRB2, ADGRB3, ADGRD2, ADGRE3,
ADGRE5, ADGRF3, ADGRG1, ADGRG6, ADGRL1, ADGRL2, ADGRV1, ADHFE1, ADIPOR2, ADK, ADM, ADM5, ADNP, ADNP2, ADO, ADORA1, ADORA2A, ADPGK, ADPRM, ADPRS, ADRA1A, ADRA1D, ADRA2A, ADRB1, ADRM1,
ADSL, AEBP2, AEN, AFF1, AFF3, AFF4, AFG1L, AFG2A, AFG3L2, AFMID, AFTPH, AGAP2, AGAP3, AGBL5, AGFG2, AGGF1, AGK, AGL, AGO1, AGO3, AGPAT1, AGPAT2, AGPAT3, AGPAT4, AGPAT5,
AGTPBP1, AGTR1, AHCTF1, AHCY, AHCYL1, AHCYL2, AHDC1, AHI1, AHNAK, AHRR, AHSA1, AHSA2P, AIF1, AIF1L, AIFM1, AIG1, AIMP1, AIP, AIPL1, AIRIM, AJUBA, AK1, AK3, AK4, AK5,
AK6, AK8, AKAP1, AKAP10, AKAP11, AKAP12, AKAP13, AKAP14, AKAP5, AKAP8, AKAP9, AKIRIN1, AKIRIN2, AKR1A1, AKR1B1, AKT1S1, AKT2, AKT3, AKTIP, ALAD, ALCAM, ALDH16A1, ALDH1A2, ALDH1A3, ALDH1L1,
ALDH3A2, ALDH3B1, ALDH3B2, ALDH6A1, ALDOA, ALG1, ALG10B, ALG11, ALG13, ALG1L1P, ALG3, ALG6, ALK, ALKBH5, ALKBH6, ALKBH7, ALOX12B, ALPL, ALX1, ALX4, ALYREF, AMDHD1, AMER1, AMER2, AMER3,
AMFR, AMIGO2, AMMECR1L, AMN, AMOT, AMOTL1, AMOTL2, AMPD2, AMPH, AMZ2, ANAPC1, ANAPC11, ANAPC15, ANAPC2, ANAPC4, ANAPC5, ANAPC7, ANGEL2, ANGPT4, ANK2, ANK3, ANKDD1B, ANKHD1, ANKHD1-EIF4EBP3, ANKIB1,
ANKMY2, ANKRD1, ANKRD11, ANKRD13B, ANKRD13D, ANKRD16, ANKRD27, ANKRD28, ANKRD33B, ANKRD34A, ANKRD42, ANKRD44, ANKRD46, ANKRD49, ANKRD50, ANKRD52, ANKRD54, ANKRD65, ANKRD9, ANKS1A, ANKS1B, ANKS6, ANO1, ANO2, ANO4,
ANO5, ANO6, ANO7, ANO8, ANP32A, ANP32B, ANP32E, ANTXR2, ANXA2, ANXA3, ANXA4, ANXA5, ANXA6, ANXA9, AOPEP, AP1B1, AP1G2, AP1S1, AP1S2, AP1S3, AP2A1, AP2A2, AP2M1, AP2S1, AP3M1,
AP3M2, AP3S1, AP4B1, AP4S1, AP5M1, APAF1, APBB1, APBB3, APC, APC2, APCDD1, APEH, APEX1, APH1A, APH1B, APLF, APLN, APLP1, APLP2, APOBEC2, APOBEC3B, APOBEC3C, APOBEC3D, APOBEC3F, APOBEC3G,
APOBEC3H, APOC3, APOE, APOL2, APOLD1, APOO, APP, APPBP2, APRT, APTX, AQP1, AQP4, AQP6, AQP7, AQR, ARAP1, ARAP2, ARAP3, ARB2A, ARC, ARF3, ARF4, ARF5, ARFGAP2, ARFGAP3,
ARFGEF2, ARFRP1, ARGLU1, ARHGAP10, ARHGAP12, ARHGAP18, ARHGAP19, ARHGAP21, ARHGAP22, ARHGAP24, ARHGAP27, ARHGAP28, ARHGAP29, ARHGAP31, ARHGAP4, ARHGAP40, ARHGAP44, ARHGAP45, ARHGAP6, ARHGDIA, ARHGEF1, ARHGEF10, ARHGEF11, ARHGEF12, ARHGEF16,
ARHGEF19, ARHGEF2, ARHGEF25, ARHGEF37, ARHGEF6, ARHGEF7, ARHGEF9, ARID1A, ARID1B, ARID2, ARID3A, ARID4A, ARID4B, ARID5B, ARIH1, ARK2N, ARL14EP, ARL2, ARL2-SNX15, ARL2BP, ARL3, ARL5A, ARL6IP1, ARL6IP6, ARL8A,
ARL8B, ARMC10, ARMC12, ARMC5, ARMC6, ARMC9, ARMCX2, ARMCX4, ARMH1, ARMH4, ARNT, ARNT2, ARPC2, ARPC3, ARPC5L, ARPIN, ARPIN-AP3S2, ARPP19, ARRB1, ARRB2, ARRDC1, ARRDC2, ARRDC3, ARSG, ARSJ,
ART5, ARV1, AS3MT, ASAP3, ASB3, ASB6, ASB7, ASDURF, ASF1A, ASF1B, ASGR1, ASH1L, ASH2L, ASIC1, ASNSD1, ASPG, ASPHD1, ASPHD2, ASPNAT, ASTN1, ASXL1, ATAD1, ATAD2, ATAT1, ATE1,
ATF1, ATF2, ATF3, ATF4, ATF5, ATF7, ATF7-NPFF, ATF7IP, ATG10, ATG12, ATG14, ATG16L2, ATG3, ATG5, ATL1, ATL2, ATM, ATN1, ATOH1, ATOH8, ATOSA, ATOSB, ATP11C, ATP13A3, ATP13A4,
ATP1A1, ATP1A2, ATP1A3, ATP1B1, ATP1B3, ATP23, ATP2A1, ATP2A2, ATP2B1, ATP2B2, ATP2B4, ATP2C1, ATP4A, ATP5MC1, ATP5MC2, ATP5MF, ATP5MF-PTCD1, ATP5PB, ATP5PD, ATP5PO, ATP6V0A1, ATP6V0B, ATP6V0C, ATP6V0E2, ATP6V1B1,
ATP6V1B2, ATP6V1D, ATP6V1E2, ATP6V1F, ATP6V1G2, ATP6V1G2-DDX39B, ATP6V1H, ATP7A, ATP7B, ATP8A1, ATP8B1, ATP8B2, ATP8B3, ATP9A, ATP9B, ATPAF2, ATPSCKMT, ATRAID, ATRNL1, ATRX, ATXN1, ATXN1L, ATXN2, ATXN2L, ATXN3,
ATXN7L1, ATXN7L2, ATXN7L3, AURKAIP1, AURKB, AURKC, AUTS2, AVIL, AVL9, AVPR1B, AXIN2, AXL, AZI2, AZIN1, B3GALNT2, B3GALT4, B3GAT3, B3GLCT, B3GNT3, B3GNT5, B3GNT6, B3GNT8, B4GALNT3, B4GALT1, B4GALT3,
B4GALT6, B4GAT1, B9D1, BAALC, BABAM1, BACE1, BACH1, BACH2, BAD, BAG3, BAG4, BAG6, BAHCC1, BAIAP2, BAIAP3, BAK1, BAMBI, BANF1, BANP, BAP1, BARHL1, BARX2, BASP1, BATF2, BAZ1B,
BAZ2A, BAZ2B, BBC3, BBIP1, BBLN, BBOF1, BBS1, BBS2, BBX, BCAM, BCAN, BCAP29, BCAP31, BCAR1, BCAR3, BCAS3, BCAS4, BCAT2, BCKDHB, BCL11A, BCL2, BCL2L1, BCL2L12, BCL2L2, BCL3,
BCL7B, BCL9, BCL9L, BCO2, BCOR, BCORL1, BCR, BCS1L, BDH1, BDKRB2, BDNF, BECN1, BEGAIN, BEND3, BEND4, BEND5, BEND6, BEST1, BEST2, BET1, BEX1, BEX3, BFAR, BFSP1, BHLHE23,
BHLHE40, BHLHE41, BICD1, BICDL1, BICRA, BIK, BIN1, BIRC3, BIVM, BLMH, BLOC1S1, BLOC1S3, BLOC1S6, BLTP1, BLTP2, BLTP3B, BLVRA, BMAL1, BMI1, BMP1, BMP3, BMP4, BMP6, BMP7, BMPR1A,
BMPR1B, BMPR2, BMS1, BNC2, BNIP1, BNIP2, BNIP3, BNIP3L, BOC, BOD1, BOP1, BORCS8, BPHL, BRAT1, BRCA1, BRD1, BRD10, BRD2, BRD3, BRD3OS, BRD7, BRF1, BRF2, BRI3BP, BRICD5,
BRINP2, BRIP1, BRME1, BRPF1, BRPF3, BRSK1, BRWD1, BRWD3, BSCL2, BSDC1, BSN, BSND, BST2, BTBD1, BTBD10, BTBD19, BTBD2, BTBD3, BTBD7, BTBD8, BTF3, BTF3L4, BTG1, BTNL8, BTNL9,
BTRC, BUB3, BZW1, C10orf143, C10orf67, C11orf21, C11orf68, C12orf57, C12orf60, C12orf76, C14orf93, C15orf61, C15orf62, C16orf86, C17orf100, C17orf58, C17orf75, C18orf54, C19orf12, C19orf47, C19orf53, C19orf73, C1GALT1C1, C1orf105, C1orf116,
C1orf122, C1orf174, C1orf21, C1orf216, C1orf50, C1orf54, C1orf56, C1QL3, C1QL4, C1QTNF12, C1QTNF6, C1R, C1RL, C2, C21orf58, C22orf15, C2CD2L, C2CD5, C2orf15, C2orf69, C2orf76, C2orf81, C2orf92, C3, C3orf18,
C3orf36, C3orf38, C3orf80, C4orf36, C5AR1, C5orf15, C5orf22, C5orf47, C6orf118, C6orf120, C6orf136, C6orf141, C6orf58, C6orf62, C6orf89, C8orf33, C8orf44, C9orf43, C9orf85, CA11, CA12, CA14, CA2, CA5B, CAAP1,
CAB39, CABIN1, CABP1, CABP5, CACHD1, CACNA1A, CACNA1C, CACNA1F, CACNA1G, CACNA1H, CACNA2D1, CACNB1, CACNB2, CACNB3, CACNB4, CACNG2, CACNG4, CACNG6, CACNG7, CACNG8, CACUL1, CACYBP, CAD, CADM1, CADM2,
CADM4, CADPS, CADPS2, CAGE1, CALB1, CALCA, CALCB, CALCOCO1, CALCOCO2, CALCR, CALD1, CALHM1, CALHM2, CALM1, CALM2, CALM3, CALML4, CALR, CAMK1, CAMK1D, CAMK2B, CAMK2D, CAMK2N1, CAMK2N2, CAMK4,
CAMKK1, CAMKK2, CAMLG, CAMSAP1, CAMSAP2, CAMTA2, CAND1, CANT1, CAP2, CAPG, CAPN1, CAPN11, CAPN2, CAPN7, CAPNS1, CAPRIN1, CAPRIN2, CAPS, CAPS2, CAPZA1, CAPZA2, CAPZB, CARD10, CARD8, CARHSP1,
CARM1, CARMIL2, CARMIL3, CARS1, CARS2, CASD1, CASK, CASKIN2, CASP10, CASP2, CASP6, CASP7, CASP8, CASP9, CASQ1, CAST, CASTOR1, CASTOR3P, CASZ1, CATSPERD, CATSPERE, CATSPERG, CAV1, CAV2, CBFA2T2,
CBLL1, CBLN3, CBR1, CBR3, CBX1, CBX3, CBX4, CBX6, CBX8, CBY1, CC2D1A, CC2D1B, CC2D2A, CCAR1, CCAR2, CCBE1, CCDC102A, CCDC106, CCDC107, CCDC117, CCDC12, CCDC120, CCDC122, CCDC126, CCDC127,
CCDC134, CCDC136, CCDC137, CCDC142, CCDC148, CCDC157, CCDC159, CCDC171, CCDC174, CCDC175, CCDC178, CCDC18, CCDC184, CCDC188, CCDC192, CCDC194, CCDC24, CCDC28B, CCDC32, CCDC33, CCDC34, CCDC38, CCDC39, CCDC47, CCDC57,
CCDC61, CCDC68, CCDC71L, CCDC77, CCDC8, CCDC82, CCDC83, CCDC85C, CCDC87, CCDC88B, CCDC88C, CCDC9, CCDC92, CCDC9B, CCHCR1, CCKBR, CCL27, CCL4, CCM2L, CCN1, CCN3, CCN5, CCNA1, CCNB2, CCNC,
CCND2, CCND3, CCNDBP1, CCNE1, CCNE2, CCNG1, CCNG2, CCNI, CCNJL, CCNK, CCNL2, CCNQ, CCNT2, CCNY, CCNYL1, CCR10, CCS, CCSAP, CCSER1, CCT2, CCT3, CCT5, CCT7, CCT8, CD164,
CD276, CD300LG, CD320, CD46, CD55, CD58, CD59, CD63, CD68, CD70, CD79B, CD80, CD81, CD82, CD8A, CD99, CDC14A, CDC14B, CDC20, CDC23, CDC25B, CDC25C, CDC34, CDC37, CDC40,
CDC42, CDC42BPA, CDC42BPG, CDC42EP1, CDC42EP3, CDC42EP4, CDC42EP5, CDC42SE1, CDC45, CDC50A, CDC73, CDCA2, CDCA3, CDH17, CDH2, CDH24, CDH7, CDHR2, CDHR3, CDIN1, CDIP1, CDIPT, CDK10, CDK12, CDK13,
CDK16, CDK17, CDK18, CDK19, CDK2, CDK2AP1, CDK5R2, CDK5RAP1, CDK5RAP3, CDK6, CDK7, CDK8, CDK9, CDKL1, CDKL3, CDKL5, CDKN1A, CDKN1B, CDKN2A, CDKN2AIP, CDKN2D, CDO1, CDPF1, CDR2, CDT1,
CDV3, CDYL2, CEACAM5, CEBPA, CEL, CELF1, CELF2, CELF3, CELF4, CELF6, CELSR2, CELSR3, CEMIP, CEMIP2, CEMP1, CEND1, CENPE, CENPL, CENPP, CENPQ, CENPT, CEP126, CEP131, CEP162, CEP164,
CEP170, CEP192, CEP290, CEP350, CEP41, CEP57, CEP57L1, CEP68, CEP72, CEP76, CEP83, CEP85, CEP85L, CEPT1, CERCAM, CERK, CERKL, CERS4, CERS5, CERT1, CES3, CES5A, CETN2, CETN3, CFAP119,
CFAP144, CFAP206, CFAP221, CFAP251, CFAP263, CFAP276, CFAP298, CFAP298-TCP10L, CFAP36, CFAP410, CFAP46, CFAP57, CFAP58, CFAP73, CFAP74, CFAP77, CFAP99, CFB, CFDP1, CFL1, CFL2, CGGBP1, CGN, CGRRF1, CH25H,
CHADL, CHAF1A, CHCHD10, CHCHD4, CHCHD7, CHCT1, CHD1, CHD2, CHD3, CHD8, CHD9, CHDH, CHEK1, CHEK2, CHKA, CHKB, CHKB-CPT1B, CHLSN, CHM, CHMP3, CHMP4A, CHORDC1, CHP1, CHP2, CHPF,
CHPT1, CHRD, CHRDL2, CHRM3, CHRNA7, CHRNB1, CHRNB2, CHRNG, CHST10, CHST11, CHST15, CHST3, CHST9, CHSY1, CHSY3, CHTF18, CHTF8, CHUK, CIART, CIC, CIDEB, CIDEC, CILP, CIMAP3, CIMIP5,
CIMIP6, CIP2A, CIPC, CIRBP, CIRSR, CISD1, CISD2, CISD3, CISH, CIT, CITED2, CIZ1, CKAP2, CKAP4, CKB, CKLF, CKLF-CMTM1, CLASP1, CLASRP, CLCC1, CLCF1, CLCN2, CLCN3, CLCN5, CLCN6,
CLCN7, CLDN1, CLDN12, CLDN15, CLDN23, CLDN3, CLDN4, CLDN7, CLDN9, CLEC11A, CLEC2D, CLIC1, CLIC4, CLIC5, CLIP2, CLK2, CLK3, CLMN, CLN3, CLN5, CLN6, CLN8, CLNS1A, CLOCK, CLP1,
CLPP, CLPSL2, CLPX, CLSTN3, CLTA, CLTC, CLU, CMBL, CMTM2, CMTM3, CMTM5, CMTM7, CMTM8, CMTR1, CMTR2, CNBD2, CNDP2, CNEP1R1, CNIH1, CNIH3, CNIH4, CNN1, CNN2, CNN3, CNNM1,
CNNM2, CNNM4, CNOT1, CNOT12, CNOT2, CNOT3, CNOT4, CNOT6L, CNP, CNPPD1, CNPY1, CNPY3, CNPY4, CNRIP1, CNTD1, CNTFR, CNTLN, CNTN4, CNTNAP1, CNTNAP2, CNTRL, COA3, COA4, COA5, COBLL1,
COG1, COG4, COG7, COG8, COIL, COL12A1, COL13A1, COL14A1, COL16A1, COL18A1, COL19A1, COL1A1, COL21A1, COL24A1, COL25A1, COL27A1, COL2A1, COL4A1, COL4A2, COL4A3, COL4A4, COL4A5, COL4A6, COL5A1, COL5A3,
COL6A1, COL6A3, COL8A1, COL8A2, COLEC11, COLEC12, COLQ, COMMD2, COMMD6, COMMD7, COMMD9, COP1, COPG1, COPS2, COPS3, COPS5, COPS7A, COPS7B, COPZ1, COQ10A, COQ10B, COQ5, COQ6, COQ8A, COQ8B,
CORO1A, CORO1C, CORO2A, CORO2B, CORO6, CORO7, COTL1, COX10, COX15, COX16, COX17, COX20, COX5A, COX6A1, COX7A2L, COX7C, COXFA4L2, CPA5, CPA6, CPAMD8, CPEB1, CPEB2, CPEB3, CPLANE1, CPLX2,
CPM, CPNE1, CPNE2, CPNE5, CPNE6, CPNE7, CPNE8, CPOX, CPPED1, CPS1, CPSF2, CPSF4, CPT1B, CPT1C, CPT2, CPTP, CRACR2A, CRACR2B, CRADD, CRAT, CRB2, CRBN, CRCP, CREB1, CREB3,
CREB3L4, CREB5, CREBBP, CREBL2, CREBRF, CREBZF, CRELD1, CRELD2, CREM, CRHR1, CRHR2, CRIM1, CRIP1, CRIP2, CRIP3, CRIPAK, CRIPT, CRISPLD1, CRK, CRKL, CRLF1, CRMP1, CROCC, CROCC2, CROT,
CRTAC1, CRTAP, CRTC1, CRTC2, CRTC3, CRX, CRY1, CRYAB, CRYBG2, CRYBG3, CRYGN, CRYL1, CRYM, CRYZL1, CS, CSAD, CSF1, CSF2RB, CSF3R, CSGALNACT1, CSGALNACT2, CSHL1, CSK, CSNK1A1, CSNK1D,
CSNK1E, CSNK1G1, CSNK1G2, CSNK1G3, CSNK2A2, CSNK2B, CSPG4, CSPP1, CSRNP1, CSRNP2, CSRP2, CST2, CST3, CSTF2, CSTPP1, CT62, CTBP2, CTBS, CTC1, CTCF, CTDNEP1, CTDP1, CTDSP1, CTF1, CTIF,
CTNNA1, CTNNBIP1, CTNNBL1, CTNND1, CTNND2, CTNS, CTPS1, CTPS2, CTSA, CTSB, CTSD, CTSH, CTTN, CTTNBP2, CTTNBP2NL, CTU1, CTU2, CTXN3, CTXND2, CUEDC1, CUEDC2, CUL1, CUL3, CUL4A, CUL4B,
CUL7, CUL9, CUTA, CUTC, CUX1, CWC25, CWC27, CWF19L1, CX3CL1, CXCL16, CXCL6, CXCR4, CXXC4, CXXC5, CYB561, CYB5B, CYB5D1, CYB5R4, CYLD, CYP17A1, CYP1A1, CYP1B1, CYP24A1, CYP26A1, CYP26B1,
CYP27B1, CYP2S1, CYP39A1, CYRIB, CYTH1, CYTH2, CZIB, D2HGDH, DAB1, DAB2IP, DACH1, DACT1, DALRD3, DAO, DAP, DAP3, DAPK2, DAPK3, DARS2, DAXX, DAZAP1, DAZAP2, DBF4B, DBI, DBN1,
DBNDD1, DBP, DBT, DCAF11, DCAF12, DCAF15, DCAF16, DCAF4, DCAF5, DCAF6, DCAF7, DCAF8, DCAKD, DCDC2B, DCHS1, DCHS2, DCK, DCLK1, DCLK2, DCLRE1A, DCLRE1B, DCLRE1C, DCPH1, DCTD, DCTN1,
DCTN2, DCTN4, DCTN6, DCTPP1, DCUN1D2, DCUN1D3, DCUN1D4, DDB1, DDHD2, DDI2, DDIT4, DDIT4L, DDN, DDR1, DDRGK1, DDX17, DDX19A, DDX23, DDX39A, DDX39B, DDX3X, DDX41, DDX42, DDX5, DDX59,
DDX6, DEAF1, DEDD, DEDD2, DEGS1, DEK, DELE1, DENND11, DENND1B, DENND2A, DENND2B, DENND3, DENND4A, DENND4B, DENND4C, DENND5B, DENND6A, DENR, DEPDC4, DEPDC5, DERA, DERPC, DESI1, DET1, DGCR8,
DGKA, DGKZ, DGLUCY, DHCR7, DHDH, DHFR, DHFR2, DHODH, DHPS, DHRS3, DHRS4, DHX15, DHX30, DHX32, DHX34, DHX38, DHX40, DHX8, DHX9, DIAPH1, DICER1, DIDO1, DIMT1, DIP2A, DIPK1A,
DIPK1B, DIPK1C, DIPK2A, DIS3, DIS3L, DISC1, DISP2, DISP3, DKK1, DKK3, DKKL1, DLAT, DLC1, DLEU1, DLG1, DLG3, DLG4, DLG5, DLGAP2, DLGAP5, DLK2, DLL3, DLL4, DLST, DLX1,
DLX4, DLX5, DLX6, DMAC2L, DMBX1, DMC1, DMGDH, DMKN, DMPK, DMRT3, DMRTA1, DMRTA2, DMTF1, DMTN, DMXL1, DMXL2, DNA2, DNAAF1, DNAAF3, DNAAF9, DNAH1, DNAH10, DNAH12, DNAH14, DNAH2,
DNAH3, DNAI1, DNAI4, DNAJA2, DNAJB1, DNAJB12, DNAJB13, DNAJB2, DNAJB4, DNAJB5, DNAJB6, DNAJC13, DNAJC14, DNAJC16, DNAJC17, DNAJC18, DNAJC2, DNAJC22, DNAJC25, DNAJC25-GNG10, DNAJC27, DNAJC5, DNAJC6, DNAJC7, DNAL4,
DNASE1, DNASE1L1, DNM1, DNM1L, DNMT1, DNMT3B, DOC2A, DOCK11, DOCK7, DOCK8, DOK1, DOK4, DOK7, DOLPP1, DONSON, DOP1B, DOT1L, DPAGT1, DPCD, DPEP1, DPEP2, DPF1, DPF3, DPH1, DPH5,
DPH6, DPM3, DPP8, DPP9, DPY19L3, DPYD, DPYSL2, DR1, DRAM1, DRAM2, DRAP1, DRC10, DRC3, DRC4, DRC5, DRC8, DRD4, DRG1, DROSHA, DSC2, DSCAML1, DSCC1, DSE, DSG2, DSP,
DST, DSTN, DSTYK, DTD2, DTNA, DTNBP1, DTX1, DTX3, DTX3L, DTX4, DTYMK, DUS4L, DUSP1, DUSP14, DUSP16, DUSP22, DUSP3, DUSP4, DUSP6, DUSP7, DUSP9, DUT, DVL3, DXO, DYNC1I1,
DYNC1LI2, DYNC2H1, DYNLL1, DYNLL2, DYNLT1, DYNLT4, DYRK1A, DYRK1B, DYRK3, DYRK4, DYSF, DZANK1, DZIP1, DZIP1L, DZIP3, E2F3, E2F5, E2F6, E2F7, E2F8, E4F1, EAF1, EAF2, EBAG9, EBF1,
EBF2, EBF4, EBI3, EBNA1BP2, EBPL, ECD, ECE1, ECE2, ECH1, ECHDC2, EDA, EDARADD, EDC4, EDF1, EDIL3, EEA1, EED, EEF1A1, EEF1A2, EEF1AKMT2, EEF1AKMT3, EEF1AKMT4, EEF1AKMT4-ECE2, EEF1E1, EEF1G,
EEF2KMT, EEIG1, EEIG2, EEPD1, EFCAB13, EFCAB14, EFCAB5, EFEMP1, EFEMP2, EFHB, EFHC1, EFHD1, EFNA1, EFNA3, EFNB3, EFTUD2, EGFLAM, EGFR, EGLN1, EGLN2, EGLN3, EGR1, EGR3, EHBP1, EHBP1L1,
EHD1, EHHADH, EHMT1, EHMT2, EI24, EID1, EIF1, EIF1AD, EIF1AX, EIF1B, EIF2A, EIF2AK3, EIF2AK4, EIF2B2, EIF2B3, EIF2B5, EIF2D, EIF2S1, EIF2S2, EIF2S3, EIF3D, EIF3F, EIF3G, EIF3H, EIF3I,
EIF3L, EIF4A1, EIF4E, EIF4E1B, EIF4E2, EIF4EBP1, EIF4ENIF1, EIF4G2, EIF5, EIF5A, EIPR1, ELAC1, ELANE, ELAPOR1, ELAPOR2, ELAVL2, ELF1, ELF2, ELK1, ELK3, ELK4, ELL, ELL2, ELL3, ELMOD1,
ELN, ELOA, ELOB, ELOC, ELOVL1, ELOVL3, ELOVL4, ELOVL6, ELOVL7, ELP2, ELP5, ELSPBP1, EMC4, EMC6, EMC9, EMD, EMG1, EMILIN2, EML2, EML3, EML6, EMP1, EMP2, EMP3, EMSY,
EMX1, EMX2, EN1, ENAH, ENC1, ENDOD1, ENDOV, ENG, ENGASE, ENHO, ENKD1, ENKUR, ENO1, ENO2, ENO3, ENOX1, ENOX2, ENPP1, ENPP3, ENPP5, ENTR1, ENTREP3, EOGT, EOLA1, EOLA2,
EOMES, EP300, EP400P1, EPAS1, EPB41, EPB41L1, EPB41L2, EPB41L3, EPC2, EPCAM, EPDR1, EPHA2, EPHA4, EPHB1, EPHB2, EPHB3, EPHB4, EPHB6, EPHX2, EPHX4, EPN1, EPN3, EPOR, EPPK1, EPS15,
EPS8, EPS8L1, EPS8L2, EPX, ERBB2, ERBB3, ERBIN, ERC1, ERC2, ERCC1, ERCC5, ERCC6L2, ERF, ERFE, ERFL, ERG, ERG28, ERGIC2, ERGIC3, ERI1, ERI2, ERICH1, ERICH5, ERICH6, ERICH6B,
ERLEC1, ERMAP, ERP29, ESAM, ESF1, ESPNL, ESR2, ESRP1, ESRP2, ESRRA, ESRRB, ESYT1, ETFB, ETNK2, ETS1, ETS2, ETV1, ETV3, ETV4, ETV5, ETV6, EVA1A, EVA1B, EVA1C, EWSR1,
EXD1, EXD3, EXOC2, EXOC3L1, EXOC3L4, EXOC4, EXOC5, EXOC6B, EXOC7, EXOC8, EXOG, EXOSC3, EXOSC4, EXOSC6, EXOSC9, EXPH5, EXTL3, EYA1, EYA2, EYA4, EZH1, EZH2, EZR, F11R, F12,
F2, F7, F8, FA2H, FAAH, FAAP100, FAAP20, FABP3, FABP5, FADS1, FADS2, FAF2, FAH, FAIM2, FAM107B, FAM110A, FAM110B, FAM110C, FAM110D, FAM111B, FAM120B, FAM120C, FAM131A, FAM133B, FAM135A,
FAM13A, FAM149A, FAM149B1, FAM161B, FAM167A, FAM168A, FAM169A, FAM171B, FAM174A, FAM174B, FAM174C, FAM181B, FAM184A, FAM185A, FAM193A, FAM193B, FAM199X, FAM204A, FAM20A, FAM20C, FAM216A, FAM219B, FAM222B, FAM227A, FAM228B,
FAM234A, FAM241B, FAM24B, FAM3A, FAM3C, FAM43A, FAM43B, FAM47E, FAM50A, FAM53C, FAM76B, FAM86B1, FAM86C1P, FAM89A, FAM8A1, FANCC, FANK1, FAR2, FARP1, FARP2, FAS, FASTK, FASTKD5, FAT1, FAXC,
FAXDC2, FBL, FBLIM1, FBLL1, FBLN1, FBLN5, FBN1, FBN2, FBN3, FBRS, FBRSL1, FBXL12, FBXL13, FBXL14, FBXL15, FBXL16, FBXL17, FBXL19, FBXL20, FBXL8, FBXL9P, FBXO10, FBXO11, FBXO16, FBXO17,
FBXO2, FBXO21, FBXO24, FBXO27, FBXO28, FBXO30, FBXO31, FBXO32, FBXO33, FBXO34, FBXO36, FBXO38, FBXO44, FBXO46, FBXO48, FBXO5, FBXO9, FBXW2, FBXW7, FCGRT, FCHO1, FCHSD2, FCMR, FCSK, FDFT1,
FDXR, FEM1B, FER, FERMT2, FEV, FEZF1, FEZF2, FGD1, FGD4, FGF12, FGF20, FGF21, FGF5, FGF8, FGFBP3, FGFR1, FGFR1OP2, FGFR4, FGFRL1, FGGY, FHDC1, FHL1, FHOD3, FIBCD1, FIBP,
FICD, FIGN, FIRRM, FIS1, FIZ1, FKBP10, FKBP11, FKBP15, FKBP1B, FKBP4, FKBP5, FKBP7, FKBP9, FKRP, FLAD1, FLI1, FLII, FLNA, FLNC, FLOT1, FLOT2, FLRT3, FLT3LG, FLT4, FLVCR1,
FLVCR2, FLYWCH2, FMNL1, FMNL2, FMNL3, FMO4, FMO5, FN1, FNBP1, FNBP1L, FNBP4, FNDC11, FNDC3B, FNDC4, FNDC5, FNIP1, FNTA, FNTB, FOS, FOSB, FOSL2, FOXA1, FOXA2, FOXA3, FOXB1,
FOXC1, FOXC2, FOXD1, FOXD3, FOXE3, FOXF1, FOXF2, FOXH1, FOXJ1, FOXJ2, FOXJ3, FOXK1, FOXM1, FOXN2, FOXN3, FOXO3, FOXO4, FOXO6, FOXP2, FOXP4, FOXRED1, FOXRED2, FOXS1, FRA10AC1, FRAS1,
FRAT2, FREM2, FRMD4A, FRMD4B, FRMD5, FRMPD4, FRS2, FRS3, FSBP, FSCN1, FSD1, FSD1L, FSTL1, FSTL3, FSTL4, FTCD, FTH1, FTL, FTO, FTSJ3, FUBP1, FUCA2, FUNDC1, FUNDC2, FUT1,
FUT3, FUT4, FUZ, FXR2, FXYD2, FXYD5, FYN, FYRD1, FYTTD1, FZD2, FZD4, G0S2, G2E3, G3BP2, G6PD, GAB1, GAB2, GABARAPL1, GABARAPL2, GABBR1, GABBR2, GABRA5, GABRB3, GABRG3, GABRP,
GAD1, GADD45A, GADD45B, GADD45GIP1, GAL3ST2, GAL3ST4, GALK2, GALM, GALNT11, GALNT13, GALNT2, GALNT4, GALNT7, GALNTL5, GALT, GAP43, GAPDH, GAREM1, GARNL3, GARRE1, GART, GAS1, GAS2L1, GAS6, GAS7,
GATA2, GATA3, GATA6, GATAD2B, GATB, GATC, GBA1, GBX1, GCAT, GCHFR, GCK, GCNA, GCNT2, GCSH, GDAP1, GDAP1L1, GDE1, GDF15, GDF7, GDF9, GDI2, GDNF, GDPD2, GDPD5, GDPGP1,
GEMIN5, GEMIN6, GEMIN8, GEN1, GET1, GET4, GFAP, GFI1, GFI1B, GFM1, GFOD1, GFOD2, GFPT1, GFRA1, GFRA2, GGA1, GGA3, GGCX, GGN, GGNBP2, GGPS1, GGT1, GH1, GHDC, GHR,
GHRHR, GID4, GID8, GIGYF2, GINM1, GINS1, GINS2, GINS3, GINS4, GIPC1, GIPC2, GIPR, GIT1, GJA1, GJA5, GJC2, GJD2, GK, GKAP1, GLA, GLCCI1, GLCE, GLDC, GLE1, GLG1,
GLI1, GLI2, GLI3, GLI4, GLIPR1L1, GLIPR1L2, GLIS3, GLMN, GLOD4, GLRA3, GLRX, GLS2, GLT8D2, GLUD1, GLUL, GLYATL1, GLYR1, GMCL1, GMDS, GMEB2, GMFG, GMPPA, GMPR, GMPR2, GNA13,
GNAI1, GNAI2, GNAO1, GNAQ, GNAS, GNAT2, GNB1, GNB1L, GNB2, GNG3, GNG4, GNG8, GNL3, GNL3L, GNPNAT1, GOLGA2, GOLGA7, GOLGA7B, GOLGA8B, GON4L, GON7, GOPC, GORAB, GORASP2, GOSR2,
GOT1, GPANK1, GPAT3, GPATCH1, GPATCH2, GPATCH2L, GPATCH8, GPBP1, GPBP1L1, GPC1, GPC2, GPC4, GPC6, GPD1, GPER1, GPHA2, GPHN, GPI, GPLD1, GPM6A, GPM6B, GPN3, GPNMB, GPR108, GPR137
